normal viability in stationary phase during glucose starvation
Schizosaccharomyces pombe, PomBase single-locus phenotype annotations

A cell population phenotype in which a normal proportion of cells in the population remains viable after entering stationary phase, under conditions of glucose starvation.

Identifier: FYPO:0004168
Synonyms: normal cell population viability in stationary phase during glucose starvation; normal viability in stationary phase during glucose depletion; normal viability in stationary phase during glucose deprivation
Parent terms: is a normal viability in stationary phase

Genes whose perturbation gives this phenotype (10):
- ecl1 (extender of chronological lifespan protein Ecl1): ecl1+ (wild_type, Overexpression, cell growth assay) PMID:21072667; ecl1+ (wild_type, Overexpression, cell growth assay) PMID:18422613
- rpl1201 (60S ribosomal protein uL11): rpl1201delta (deletion, cell growth assay) PMID:28388826
- ecl3 (protein Ecl3): ecl3+ (wild_type, Overexpression, cell growth assay) PMID:21072667
- ecl2 (protein Ecl2): ecl2+ (wild_type, Overexpression, cell growth assay) PMID:21072667
- hxk2 (hexokinase 2): hxk2delta (deletion, cell growth assay) PMID:19266076
- sod2 (manganese superoxide dismutase): sod2delta (deletion, cell growth assay) PMID:26507459
- hsf1 (DNA-binding transcription factor Hsf1): hsf1+ (wild_type, Overexpression, cell growth assay) PMID:21072667
- rps002 (40S ribosomal protein S0B): rps002delta (deletion, cell growth assay) PMID:28388826
- rpl15 (60S ribosomal protein eL15): rpl15delta (deletion, cell growth assay) PMID:28388826
- rpl42 (60S ribosomal protein eL42): rpl42delta (deletion, cell growth assay) PMID:28388826
